# Dendritic cell, Bladder

Organism: Mus musculus
Source: CellMarker 2.0
Tissue: Bladder
Condition: normal

Marker genes (1):
- Mgl2 (macrophage galactose N-acetyl-galactosamine specific lectin 2): reported as CD301b; review (PMID 33536141)

Cell Ontology: CL:0000451
Papers: The Roles of T cell in Bladder Pathologies. Trends in immunology 2021 (PMID 33536141)
